# Prolonged P Wave MP:0004071

Organism: Mus musculus
Source: Enrichr library MGI Mammalian Phenotype Level 4 2024
Set type: genes associated with a phenotype
Resource: http://www.informatics.jax.org/

Genes (12):
Dmd, Gja1, Hopx, Xirp1, Slc2a8, Ighmbp2, Lmna, Rbm20, Idua, Gja5, Tbx5, Scn5a
